Set: Thyroid Hormone Metabolic Process (GO:0042403)
Species: Homo sapiens
Database: Enrichr library GO Biological Process 2026
Set type: genes annotated to a Gene Ontology biological process
Resource: http://www.geneontology.org/

Genes (16):
SLC5A5, SLC16A2, SULT2A1, CTSK, SULT1A4, IYD, SULT1A3, DIO1, SULT1B1, FOXE1, CRYM, SULT1A1, DIO2, TG, CPQ, DIO3
